Organism: Homo sapiens
Source: DisGeNET, all sources
Class: Neoplastic Process

Score below 0.1, mostly text-mined (50):
GNAS, KRAS, BRAF, MUC1, ERBB2, PIK3CA, SMARCA4, AQP4, CFTR, CTNNB1, EGFR, FGF6, MSH6, IL1B, LEP, SMAD4, MSH2, MUC2, MUC5AC, NPTX2, PIM1, PTEN, SNORD15A, SKIL, SPINK1,
ZEB1, THBS2, TNF, TP53, VEGFA, MIA, LMO4, AIP, LONP1, GDF15, MSLN, POSTN, HHLA2, ANXA10, SMUG1, SETD2, RMC1, NSD1, PPP1R2C, SNORD35B, SNORD14B, SNORD14C, SNORD14D, SNORD14E, MIR1290

Disease: Intraductal papillary mucinous neoplasm
UMLS: C3160815
